Organism: Rattus norvegicus
Source: Alliance of Genome Resources disease annotations
Evidence codes: IEA electronic annotation

Associated genes (5):
- Poglut1 (protein O-glucosyltransferase 1): implicated via orthology, IEA based on POGLUT1 (Hsa), rumi (Dme)
- Pomt2 (protein-O-mannosyltransferase 2): implicated via orthology, IEA based on POMT2 (Hsa)
- Snupn (snurportin 1): implicated via orthology, IEA based on Snup (Dme)
- Trim2 (tripartite motif-containing 2): implicated via orthology, IEA based on tn (Dme)
- Trim3 (tripartite motif-containing 3): implicated via orthology, IEA based on tn (Dme)

Further genes annotated to more specific terms (31):
Ano5, Capn3, Crppa, Dag1, Des, Dysf, Fkrp, Fktn, Gmppb, Hmgcr, Jag2, Lama2, Ldb3, Lims2, Plec, Pomgnt1, Pomgnt2, Pomk, Pomt1, Popdc1, Popdc3, Sgca, Sgcb, Sgcd, Sgcg,
Tcap, Tor1aip1, Trappc11, Trim32, Ttn, Vdr

Disease: autosomal recessive limb-girdle muscular dystrophy
A limb-girdle muscular dystrophy has material basis in autosomal recessive inheritance.
Identifier: DOID:0110274
Synonyms: recessive limb-girdle muscular dystrophy
Parent terms: is a autosomal recessive disease; is a limb-girdle muscular dystrophy
Child terms with annotated genes: autosomal recessive limb-girdle muscular dystrophy type 28 (1); autosomal recessive limb-girdle muscular dystrophy type 26 (1); autosomal recessive limb-girdle muscular dystrophy type 23 (1); autosomal recessive limb-girdle muscular dystrophy type 27 (1); autosomal recessive limb-girdle muscular dystrophy type 29 (1); myofibrillar myopathy 1 (2); autosomal recessive limb-girdle muscular dystrophy type 2Z (1); autosomal recessive limb-girdle muscular dystrophy type 2A (1); autosomal recessive limb-girdle muscular dystrophy type 2B (2); autosomal recessive limb-girdle muscular dystrophy type 2C (1); autosomal recessive limb-girdle muscular dystrophy type 2D (2); autosomal recessive limb-girdle muscular dystrophy type 2E (1); autosomal recessive limb-girdle muscular dystrophy type 2F (1); autosomal recessive limb-girdle muscular dystrophy type 2G (1); autosomal recessive limb-girdle muscular dystrophy type 2H (3); autosomal recessive limb-girdle muscular dystrophy type 2J (1); autosomal recessive limb-girdle muscular dystrophy type 2L (2); autosomal recessive limb-girdle muscular dystrophy type 2Q (1); autosomal recessive limb-girdle muscular dystrophy type 2S (1); autosomal recessive limb-girdle muscular dystrophy type 2W (1); autosomal recessive limb-girdle muscular dystrophy type 2Y (1); autosomal recessive limb-girdle muscular dystrophy type 2X (1); autosomal recessive limb-girdle muscular dystrophy type 2O (1); autosomal recessive limb-girdle muscular dystrophy type 2P (1); autosomal recessive limb-girdle muscular dystrophy type 2T (1); autosomal recessive limb-girdle muscular dystrophy type 2U (1); autosomal recessive limb-girdle muscular dystrophy type 2M (1); autosomal recessive limb-girdle muscular dystrophy type 2K (1); autosomal recessive limb-girdle muscular dystrophy type 2N (1); autosomal recessive limb-girdle muscular dystrophy type 2I (1); muscular dystrophy-dystroglycanopathy type B14 (1); muscular dystrophy-dystroglycanopathy type C12 (1); muscular dystrophy-dystroglycanopathy type C8 (1)
